Organism: Canis lupus familiaris
Source: miRDB v6.0
Method: targets predicted by MirTarget, scored from 50 to 100; a score above 80 is most likely real

Predicted targets, score 80 to 90 (42):
SFXN5, SGK1, BICC1, TMEM167A, FADS1, EMP2, EFNA4, MED23, PRRT2, AK5, DLX3, CNTNAP1, EIF4A1, AFTPH, RAVER1, SLC50A1, MTMR4, TLCD3A, LRIG3, CMPK1, GABARAPL1, GARNL3, PAN3, SLC25A53, C21H11orf58,
CETN3, ZBTB35, TENT5A, PRKAB1, ZNF354A, ANKRD12, TJP2, PCGF2, ARPP21, DAPL1, ADCYAP1, TTPAL, YES1, MACO1, KIF3C, TOGARAM1, LIG4

Predicted targets, score 90 to 100 (35):
- GPM6A (glycoprotein M6A)
- ENPP5 (ectonucleotide pyrophosphatase/phosphodiesterase family member 5)
- ZIC3 (Zic family member 3)
- SLC6A1 (solute carrier family 6 member 1)
- C15H4orf46 (chromosome 15 C4orf46 homolog)
- LHFPL6 (LHFPL tetraspan subfamily member 6)
- YTHDF3 (YTH N6-methyladenosine RNA binding protein F3)
- TFAP2D (transcription factor AP-2 delta)
- CNN2 (calponin 2)
- VKORC1 (vitamin K epoxide reductase complex subunit 1)
- PTBP1 (polypyrimidine tract binding protein 1)
- WDSUB1 (WD repeat, sterile alpha motif and U-box domain containing 1)
- TAGLN2 (transgelin 2)
- GABPB2 (GA binding protein transcription factor subunit beta 2)
- CD300E (CD300e molecule)
- RBMX (RNA binding motif protein X-linked)
- CLTA (clathrin light chain A)
- DSG3 (desmoglein 3)
- VPS54 (VPS54 subunit of GARP complex)
- EDEM1 (ER degradation enhancing alpha-mannosidase like protein 1)
- FBN1 (fibrillin 1)
- PPP2CB (protein phosphatase 2 catalytic subunit beta)
- CUL4B (cullin 4B)
- FAIM (Fas apoptotic inhibitory molecule)
- HS2ST1 (heparan sulfate 2-O-sulfotransferase 1)
- SIMC1 (SUMO interacting motifs containing 1)
- CAPN15 (calpain 15)
- SGPP1 (sphingosine-1-phosphate phosphatase 1)
- ACAT2 (acetyl-CoA acetyltransferase 2)
- GRID2 (glutamate ionotropic receptor delta type subunit 2)
- SEC61B (SEC61 translocon subunit beta)
- SMARCD1 (SWI/SNF related, matrix associated, actin dependent regulator of chromatin, subfamily d, member 1)
- UBA2 (ubiquitin like modifier activating enzyme 2)
- RHOF (ras homolog family member F, filopodia associated)
- ABCB7 (ATP binding cassette subfamily B member 7)

Transcript models since retired from RefSeq, score 80 or more (109):
- XM_003432525
- XM_003434130
- XM_005615719
- XM_005615720
- XM_005615721
- XM_005615722
- XM_005615724
- XM_005615725
- XM_005620894
- XM_005621553
- XM_005623081
- XM_005624130
- XM_005624443
- XM_005624580
- XM_005624734
- XM_005625169
- XM_005625560
- XM_005625561
- XM_005627415
- XM_005627769
- XM_005628664
- XM_005628665
- XM_005628666
- XM_005628809
- XM_005630820
- XM_005631728
- XM_005633076
- XM_005633077
- XM_005633822
- XM_005633826
- XM_005633828
- XM_005633829
- XM_005633830
- XM_005633831
- XM_005634095
- XM_005634096
- XM_005634098
- XM_005635722
- XM_005636808
- XM_005636809
- XM_005637882
- XM_005638158
- XM_005639739
- XM_005639740
- XM_005639741
- XM_005639743
- XM_005639745
- XM_005640109
- XM_005640110
- XM_005641846
- XM_014106252
- XM_014106253
- XM_014106254
- XM_014106429
- XM_014106430
- XM_014106662
- XM_014106891
- XM_014106904
- XM_014108224
- XM_014108976
- XM_014111216
- XM_014111217
- XM_014111218
- XM_014111814
- XM_014111815
- XM_014112812
- XM_014112814
- XM_014113668
- XM_014113670
- XM_014113673
- XM_014113675
- XM_014113677
- XM_014113682
- XM_014113984
- XM_014115449
- XM_014115532
- XM_014115533
- XM_014115891
- XM_014116312
- XM_014116313
- XM_014116864
- XM_014116881
- XM_014116882
- XM_014117200
- XM_014117201
- XM_014117575
- XM_014117640
- XM_014117785
- XM_014118122
- XM_014118172
- XM_014118259
- XM_014118274
- XM_014118487
- XM_014120619
- XM_014120634
- XM_014121682
- XM_014122244
- XM_535898
- XM_536091
- XM_545211
- XM_545212
- XM_545547
- XM_546818
- XM_547218
- XM_844064
- XM_845605
- XM_853001
- XM_854453
- XM_860879

microRNA: cfa-miR-133b
